Relations of Homo sapiens CFAP251 in curated interaction databases, through Pathway Commons

CFAP251 interacts with CLK1 (BioGRID) [PMID 26167880]; ESR2 (BioGRID) [PMID 29509190]; HSPB1 (IntAct/BioGRID) [PMID 25277244]; PRKN (BioGRID) [PMID 35256949]; RIGI (BioGRID) [PMID 32513696].